Organism: Mus musculus
Source: miEAA, MNDR precursor

microRNAs (1):
- mmu-mir-20a

microRNA set: Pelizaeus-merzbacher disease
